Gene set: IDH3G
Species: Homo sapiens
Database: Harmonizome dataset NURSA Protein-Protein Interactions
Description: isocitrate dehydrogenase 3 (NAD+) gamma. Isocitrate dehydrogenases catalyze the oxidative decarboxylation of isocitrate to 2-oxoglutarate. These enzymes belong to two distinct subclasses, one of which utilizes NAD(+) as the electron acceptor and the other NADP(+). Five isocitrate dehydrogenases have been reported: three NAD(+)-dependent isocitrate dehydrogenases, which localize to the mitochondrial matrix, and two NADP(+)-dependent isocitrate dehydrogenases, one of which is mitochondrial and the other predominantly cytosolic. NAD(+)-dependent isocitrate dehydrogenases catalyze the allosterically regulated rate-limiting step of the tricarboxylic acid cycle. Each isozyme is a heterotetramer that is composed of two alpha subunits, one beta subunit, and one gamma subunit. The protein encoded by this gene is the gamma subunit of one isozyme of NAD(+)-dependent isocitrate dehydrogenase. This gene is a candidate gene for periventricular heterotopia. Several alternatively spliced transcript variants of this gene have been described, but only some of their full length natures have been determined. [provided by RefSeq, Jul 2008] (NCBI Entrez Gene Database, 3421)
Link: http://www.ncbi.nlm.nih.gov/gene/3421
Set type: interacting protein
Association: protein-protein associations by co-occurrence of proteins in complexes recovered using IP-MS
Measurement: protein complex by immuno-precipitation followed by mass spectrometry

Genes (1):
ASAP2
